GO term: glycine biosynthetic process
Species: Nakaseomyces glabratus CBS 138
Database: Gene Ontology annotations
Description: The chemical reactions and pathways resulting in the formation of glycine, aminoethanoic acid.
Identifier: GO:0006545
Synonyms: glycine anabolism; glycine biosynthesis; glycine formation; glycine synthesis
Parent terms: is a glycine metabolic process; is a serine family amino acid biosynthetic process; is a proteinogenic amino acid biosynthetic process
Aspect: biological process
Evidence codes: IEA electronic annotation

Genes annotated directly (3):
- SHM1 (glycine hydroxymethyltransferase SHM1): acts upstream of or within, IEA
- SHM2 (glycine hydroxymethyltransferase SHM2): acts upstream of or within, IEA
- CAGL0J03894g: acts upstream of or within, IEA
